# PD 128907

Organism: Homo sapiens
Source: Probes & Drugs

Targets (13):
- ALDH1A1 (aldehyde dehydrogenase 1 family member A1): biochemical pActivity 4.45
- ALOX15 (arachidonate 15-lipoxygenase): biochemical pActivity 4.6
- CYP1A2 (cytochrome P450 family 1 subfamily A member 2): biochemical pActivity 4.7
- CYP2C19 (cytochrome P450 family 2 subfamily C member 19): biochemical pActivity 5.0
- CYP2D6 (cytochrome P450 family 2 subfamily D member 6 (gene/pseudogene)): biochemical pActivity 5.1
- CYP3A4 (cytochrome P450 family 3 subfamily A member 4): biochemical pActivity 5.0
- DRD2 (dopamine receptor D2): biochemical pActivity 7.69
- DRD3 (dopamine receptor D3): biochemical pActivity 8.56
- DRD4 (dopamine receptor D4): biochemical pActivity 7.58
- FFP: biochemical pActivity 4.25
- HPGD (15-hydroxyprostaglandin dehydrogenase): biochemical pActivity 4.4
- HSD17B10 (hydroxysteroid 17-beta dehydrogenase 10): biochemical pActivity 4.4
- KDM4E (lysine demethylase 4E): biochemical pActivity 4.4
